Gene list: LC panel protein-coding genes only
Species: Homo sapiens
Database: Enrichr library Enrichr Users Contributed Lists 2020
Set type: gene lists contributed by users
Resource: https://maayanlab.cloud/Enrichr

Genes (21):
CGB1 TRIML2 SLN CGB5 ZNF622 IL1RAPL1 SOHLH2 RGS21 AQP8 HNRNPM LHB ALAS2 CGB3 TBPL2 CGB2 TF CCDC169-SOHLH2 CGB8 TMEM258 CGB7 TRIML1
